Organism: Homo sapiens
Source: Rat Genome Database Pathway Ontology annotations
Evidence codes: ISO sequence orthology

Genes annotated directly (1):
- NPR3: ISO PMID:12829435

Further genes annotated to more specific terms (5):
NPPC NPR2 NPPA NPPB CORIN

Pathway: natriuretic peptide signaling pathway
The natriuretic peptide family consists of three peptide hormones of diverse roles in cardiovascular as well as neuroendocrine and renal functions.
Identifier: PW:0000470
Parent terms: is a peptide and protein hormone signaling pathway; part of cardiovascular system homeostasis pathway
Child terms with annotated genes: atrial natriuretic peptide signaling pathway (2); brain natriuretic peptide signaling pathway (1); C-type natriuretic peptide signaling pathway (3)
